Organism: Drosophila melanogaster
Source: FlyBase phenotype annotations (phenotypic class, or the anatomical structure affected)

Genes whose perturbation gives this phenotype (9):
- tws (twins): tws<47> PMID:8383623; tws<60> PMID:8383623
- Stat92E (Signal-transducer and activator of transcription protein at 92E): Stat92E<85C9> (somatic clone - Minute background, third instar larval stage) PMID:28045022
- en (engrailed): en<1> (somatic clone) PMID:1278589; en<1> (somatic clone) PMID:1134551
- Myc (Myc): Myc<P0> PMID:10499795; Myc<P1> PMID:10499795
- hyd (hyperplastic discs): hyd<K7.19> (somatic clone) PMID:12421709
- hop (hopscotch): hop<27> (larval stage) PMID:28045022
- ds (dachsous): ds<38k> PMID:15175250
- Diap1 (Death-associated inhibitor of apoptosis 1): Diap1<22-8S> (somatic clone) PMID:15469838
- lace (lace): lace<2> (somatic clone) PMID:24244188

Phenotype: wing disc posterior compartment
The posterior compartment of the wing disc.
Identifier: FBbt:00008110
Parent terms: is a dorsal thoracic disc posterior compartment; part of wing disc
